Organism: Homo sapiens
Source: Harmonizome dataset HMDB Metabolites of Enzymes
Set type: metabolite
Association: protein-metabolite associations by manual literature curation
Measurement: association by literature curation

Genes (10):
- HTR2B (5-hydroxytryptamine receptor 2B)
- HTR2C (5-hydroxytryptamine receptor 2C)
- CHRM1 (cholinergic receptor muscarinic 1)
- MAOA (monoamine oxidase A)
- DRD2 (dopamine receptor D2)
- CYP2D6 (cytochrome P450 family 2 subfamily D member 6 (gene/pseudogene))
- DRD1 (dopamine receptor D1)
- SLC6A4 (solute carrier family 6 member 4)
- ACHE (acetylcholinesterase (Yt blood group))
- HTR2A (5-hydroxytryptamine receptor 2A)

Gene list: Minaprine
Link: http://www.hmdb.ca/metabolites/HMDB14943
